GO term: intein-mediated protein splicing
Species: Macaca mulatta
Database: Gene Ontology annotations
Description: The removal of an internal amino acid sequence (an intein) from a protein during protein maturation; the excision of inteins is precise and the N- and C-terminal exteins are joined by a normal peptide bond. Protein splicing involves 4 nucleophilic displacements by the 3 conserved splice junction residues.
Identifier: GO:0016539
Parent terms: is a protein splicing
Aspect: biological process
Evidence codes: IEA electronic annotation

Genes annotated directly (2):
- SHH (sonic hedgehog signaling molecule): involved in, IEA
- IHH (Indian hedgehog signaling molecule): involved in, IEA
